Organism: Escherichia coli K-12
Source: Gene Ontology annotations
Aspect: cellular component
Evidence codes: IEA electronic annotation; IPI physical interaction

Genes annotated directly (2):
- xseA: part of, IPI PMID:6284744; IEA
- xseB: part of, IPI PMID:6284744; IEA

GO term: exodeoxyribonuclease VII complex
An enzyme complex that catalyzes exonucleolytic cleavage in either 5' to 3' or 3' to 5' direction to yield nucleoside 5'-phosphates; it prefers single-stranded DNA.
Identifier: GO:0009318
Parent terms: is a intracellular protein-containing complex; is a catalytic complex
